Organism: Homo sapiens
Source: Harmonizome
Gene-disease associations curated from genetic association studies

APOA1 (familial combined hyperlipidaemia.; disease cluster belonging to disease group metabolic (Genetic Association Database))
GABRA6 (anxiety disorder; blood pressure, arterial; memory impairment; disease cluster belonging to disease group psych (Genetic Association Database))
ACACB (insulin resistance; metabolic syndrome x; obesity, abdominal; disease cluster belonging to disease group metabolic (Genetic Association Database))
GSTM1, GSTT1, NAT1, NAT2 (abnormalities, drug-induced; cleft lip; cleft palate; disease cluster belonging to disease group developmental (Genetic Association Database))
HLA-C (pharyngitis; psoriasis; recurrence; streptococcal infections; disease cluster belonging to disease group unknown (Genetic Association Database))
TGFB1 (tracheal stenosis)
NOS3 (diabetes complications; diabetic angiopathies; diabetic foot; syndrome; vascular diseases; disease cluster belonging to disease group unknown (Genetic Association Database))
ADRA1A, CCL2 (schizophrenia; schizoaffective disorder; disease cluster belonging to disease group psych (Genetic Association Database))
HFE (arthralgia; diabetes mellitus, type 2; fatigue; hemochromatosis; iron overload; disease cluster belonging to disease group unknown (Genetic Association Database))
CTLA4 (rheumatoid arthritis; arthritis, juvenile; disease cluster belonging to disease group immune (Genetic Association Database))
CRYBA1 (congenital nuclear cataract; A type of congenital cataract in which the opacities are confined to a small central area within the embryonic or fetal nuclei of the Iens. The remaining lens is clear. (Human Phenotype Ontology, HP_0008024))
F13A1, F2, F5 (brain ischemia; diabetes mellitus; hyperlipidemias; myocardial infarction; stroke; thrombosis; disease cluster belonging to disease group cardiovascular (Genetic Association Database))
SREBF2 (cholesterol; hypercholesterolemia; cholesterol, ldl; hypertriglyceridemia; disease cluster belonging to disease group metabolic (Genetic Association Database))
TSC1 (tuberous sclerosis 1)
ACE, MTHFR (coronary artery disease; migraine disorders; disease cluster belonging to disease group cardiovascular (Genetic Association Database))
MTHFR, MTR, MTRR, RFC1, TCN2 (anemia, iron-deficiency; avitaminosis; disease cluster belonging to disease group hematological (Genetic Association Database))
DRD2 (aura anxiety and depression; disease cluster belonging to disease group psych (Genetic Association Database))
MMP9 (airway remodeling; nasal polyps; recurrence; sinusitis; disease cluster belonging to disease group unknown (Genetic Association Database))
PPARG (birth weight; lipid metabolism, inborn errors; disease cluster belonging to disease group unknown (Genetic Association Database))
SLC6A4 (high ethanol tolerance; disease cluster belonging to disease group other (Genetic Association Database))
COL1A1, CYP19A1, SOST, VDR (bone density; fractures, vertebral; disease cluster belonging to disease group metabolic (Genetic Association Database))
RYR2 (death, sudden, cardiac; long qt syndrome; syncope; tachycardia, ventricular; disease cluster belonging to disease group unknown (Genetic Association Database))
HLA-A, HLA-B, HLA-DRB1 (brain neoplasms; hemangioma, cavernous, central nervous system; disease cluster belonging to disease group cancer (Genetic Association Database))
GATA6 (atrial septal defects; heart septal defects, atrial; tetralogy of fallot; disease cluster belonging to disease group cardiovascular (Genetic Association Database))
C10orf67 (crohn's disease and sarcoidosis (combined); disease cluster belonging to disease group immune (Genetic Association Database))
F5 (delayed graft function acute rejection episodes and long-term graft dysfunction; disease cluster belonging to disease group other (Genetic Association Database))
CYP1A1, GSTM1, GSTP1, GSTT1, NQO1 (leukemia; prenatal exposure delayed effects; disease cluster belonging to disease group cancer (Genetic Association Database))
DHFR, F13A1, F2, F5 (birth weight; preterm delivery; disease cluster belonging to disease group reproduction (Genetic Association Database))
APOE, MTHFR (coronary disease; coronary heart disease; inflammation; disease cluster belonging to disease group cardiovascular (Genetic Association Database))
PPARG (adenocarcinoma; helicobacter infections; peptic ulcer; stomach neoplasms; disease cluster belonging to disease group cancer (Genetic Association Database))

Collection: GAD Gene-Disease Associations
